Organism: Gallus gallus
Source: Gene Ontology annotations
Aspect: biological process
Evidence codes: IEA electronic annotation

Genes annotated directly (1):
- DMGDH (dimethylglycine dehydrogenase): involved in, IEA

GO term: choline catabolic process
The chemical reactions and pathways resulting in the breakdown of choline (2-hydroxyethyltrimethylammonium), an amino alcohol that occurs widely in living organisms as a constituent of certain types of phospholipids and in the neurotransmitter acetylcholine.
Identifier: GO:0042426
Synonyms: choline breakdown; choline catabolism; choline degradation
Parent terms: is a choline metabolic process; is a biogenic amine catabolic process
